# regulation of steroid hormone secretion

Organism: Homo sapiens
Source: Harmonizome dataset GO Biological Process Annotations 2015
Set type: biological process

Any process that modulates the frequency, rate or extent of steroid hormone secretion. (Gene Ontology, GO_2000831)

Genes (16):
- BMP6 (bone morphogenetic protein 6)
- C1QTNF1 (C1q and TNF related 1)
- CRH (corticotropin releasing hormone)
- CRHR1 (corticotropin releasing hormone receptor 1)
- CRY1 (cryptochrome circadian regulator 1)
- GAL (galanin and GMAP prepropeptide)
- GALR1 (galanin receptor 1)
- GDF9 (growth differentiation factor 9)
- GHRL (ghrelin and obestatin prepropeptide)
- NKX3-1 (NK3 homeobox 1)
- POMC (proopiomelanocortin)
- PTPN11 (protein tyrosine phosphatase non-receptor type 11)
- RETN (resistin)
- RUNX1 (RUNX family transcription factor 1)
- TAC1 (tachykinin precursor 1)
- TMF1 (TATA element modulatory factor 1)

Link: http://amigo.geneontology.org/amigo/term/GO:2000831
